# Brucella Melitensis Infection

Organism: Homo sapiens
Source: Harmonizome dataset DisGeNET Gene-Disease Associations
Set type: disease
Association: gene-disease associations curated from genetic association studies
Measurement: genetic association by data aggregation from genome-wide association and other genetic association studies

Genes (16):
APRT, GMDS, CPQ, IL1B, HMGB1, SYNJ2BP, REV1, TNF, PTS, ANPEP, MICA, CD14, MFAP1, ABCG2, ABCB6, OXSM

Link: https://www.disgenet.org/browser/0/1/0/C0302362
